Organism: Homo sapiens
Source: Harmonizome dataset GO Molecular Function Annotations
Set type: molecular function
Association: gene-molecular function associations from curated gene annotations
Measurement: association by literature curation

Genes (1):
- ABCB11 (ATP binding cassette subfamily B member 11)

Gene list: canalicular bile acid transmembrane transporter activity
The directed movement of bile acid and bile salts out of a hepatocyte and into the bile canaliculus by means of an agent such as a transporter or pore. Bile canaliculi are the thin tubes formed by hepatocyte membranes. Bile acids are any of a group of steroid carboxylic acids occurring in bile, where they are present as the sodium salts of their amides with glycine or taurine. (Gene Ontology, GO_0015126)
Link: http://amigo.geneontology.org/amigo/term/GO:0015126
